# GO0005783 endoplasmic reticulum

Organism: Homo sapiens
Source: miEAA, miRWalk GO mature

microRNAs (219):
hsa-miR-421, hsa-miR-124-3p, hsa-miR-1226-3p, hsa-miR-191-5p, hsa-miR-760, hsa-miR-181b-5p, hsa-miR-18a-3p, hsa-miR-197-3p, hsa-miR-320a-3p, hsa-miR-146b-5p, hsa-miR-1229-3p, hsa-miR-148b-3p, hsa-miR-454-3p, hsa-miR-18a-5p, hsa-miR-608, hsa-miR-630, hsa-miR-107, hsa-miR-217-5p, hsa-miR-32-5p, hsa-miR-135a-5p, hsa-miR-1285-3p, hsa-miR-125a-5p, hsa-miR-186-5p, hsa-miR-365a-3p, hsa-miR-196b-5p,
hsa-miR-185-5p, hsa-miR-204-5p, hsa-miR-671-5p, hsa-miR-330-5p, hsa-miR-182-5p, hsa-miR-92a-3p, hsa-miR-301a-3p, hsa-miR-130b-5p, hsa-miR-1304-5p, hsa-miR-612, hsa-miR-29a-3p, hsa-miR-17-3p, hsa-miR-128-3p, hsa-miR-21-5p, hsa-miR-33a-5p, hsa-miR-222-3p, hsa-miR-500a-3p, hsa-miR-590-3p, hsa-miR-362-3p, hsa-miR-20a-5p, hsa-miR-199b-5p, hsa-miR-29c-3p, hsa-miR-143-3p, hsa-miR-133a-3p, hsa-miR-181a-5p,
hsa-miR-106a-5p, hsa-miR-328-3p, hsa-miR-378a-3p, hsa-miR-346, hsa-miR-505-5p, hsa-miR-339-5p, hsa-miR-625-5p, hsa-miR-18b-5p, hsa-miR-766-3p, hsa-miR-1301-3p, hsa-miR-10a-5p, hsa-miR-199a-5p, hsa-miR-345-5p, hsa-miR-129-5p, hsa-miR-25-3p, hsa-miR-326, hsa-miR-34b-3p, hsa-miR-196a-5p, hsa-miR-296-3p, hsa-miR-136-5p, hsa-miR-223-3p, hsa-miR-504-5p, hsa-miR-1914-5p, hsa-miR-374b-5p, hsa-miR-26a-5p,
hsa-miR-9-5p, hsa-miR-449a, hsa-miR-298, hsa-miR-130b-3p, hsa-miR-23b-3p, hsa-miR-380-5p, hsa-miR-155-5p, hsa-miR-486-5p, hsa-miR-1303, hsa-let-7f-5p, hsa-miR-320b, hsa-miR-30c-2-3p, hsa-miR-373-3p, hsa-miR-605-5p, hsa-let-7c-5p, hsa-miR-30a-5p, hsa-miR-181d-5p, hsa-miR-99b-5p, hsa-miR-425-5p, hsa-miR-296-5p, hsa-miR-34a-5p, hsa-miR-378a-5p, hsa-miR-589-5p, hsa-miR-130a-3p, hsa-miR-615-3p,
hsa-miR-516a-3p, hsa-miR-195-5p, hsa-miR-183-5p, hsa-miR-100-5p, hsa-miR-150-5p, hsa-miR-1260b, hsa-miR-16-5p, hsa-miR-24-3p, hsa-miR-92b-3p, hsa-miR-671-3p, hsa-miR-200b-3p, hsa-miR-485-5p, hsa-miR-301b-3p, hsa-miR-331-3p, hsa-miR-877-5p, hsa-miR-455-3p, hsa-let-7a-5p, hsa-miR-10b-5p, hsa-miR-941, hsa-miR-361-3p, hsa-miR-30c-1-3p, hsa-miR-29b-3p, hsa-miR-708-5p, hsa-miR-1909-5p, hsa-miR-532-5p,
hsa-miR-340-5p, hsa-miR-500a-5p, hsa-miR-1909-3p, hsa-miR-19a-3p, hsa-miR-145-5p, hsa-miR-200a-3p, hsa-miR-98-5p, hsa-miR-211-5p, hsa-miR-181c-5p, hsa-miR-26b-5p, hsa-miR-22-3p, hsa-miR-324-5p, hsa-miR-503-5p, hsa-miR-877-3p, hsa-miR-342-3p, hsa-miR-603, hsa-miR-149-5p, hsa-miR-769-5p, hsa-miR-451a, hsa-miR-15a-5p, hsa-miR-34b-5p, hsa-miR-1296-5p, hsa-miR-1224-5p, hsa-miR-424-5p, hsa-miR-132-3p,
hsa-miR-93-3p, hsa-let-7d-5p, hsa-miR-31-3p, hsa-miR-193b-3p, hsa-miR-1287-5p, hsa-miR-122-5p, hsa-miR-125b-5p, hsa-miR-652-3p, hsa-miR-429, hsa-miR-214-3p, hsa-miR-205-5p, hsa-miR-148a-3p, hsa-miR-106b-3p, hsa-miR-153-3p, hsa-miR-30e-5p, hsa-miR-101-3p, hsa-miR-3065-3p, hsa-miR-99a-5p, hsa-miR-28-5p, hsa-miR-34c-5p, hsa-miR-215-5p, hsa-miR-218-5p, hsa-miR-30d-5p, hsa-miR-210-3p, hsa-miR-146a-5p,
hsa-miR-361-5p, hsa-miR-15b-5p, hsa-miR-141-3p, hsa-miR-23a-3p, hsa-miR-200c-3p, hsa-miR-22-5p, hsa-miR-375-3p, hsa-miR-96-5p, hsa-miR-139-3p, hsa-miR-423-5p, hsa-miR-324-3p, hsa-miR-769-3p, hsa-miR-24-2-5p, hsa-miR-628-3p, hsa-miR-30b-5p, hsa-miR-17-5p, hsa-miR-30c-5p, hsa-let-7b-5p, hsa-miR-93-5p, hsa-miR-27a-3p, hsa-miR-19b-3p, hsa-miR-7-5p, hsa-miR-221-3p, hsa-miR-423-3p, hsa-miR-516a-5p,
hsa-miR-1-3p, hsa-miR-335-5p, hsa-miR-505-3p, hsa-miR-378c, hsa-miR-744-5p, hsa-miR-940, hsa-miR-562, hsa-miR-106b-5p, hsa-miR-31-5p, hsa-miR-425-3p, hsa-miR-484, hsa-miR-192-5p, hsa-let-7e-5p, hsa-miR-454-5p, hsa-miR-142-3p, hsa-miR-27b-3p, hsa-miR-340-3p, hsa-miR-935, hsa-miR-103a-3p
